# ZNF445 (zinc finger protein 445)

Organism: Homo sapiens
Source: ChEA3 tissue library, prostate
Content: genes co-expressed with the factor in samples of this tissue

Co-expressed genes (300):
WTIP, RP11-10O17.1, CCDC125, SLC35E3, KLRD1, FAM241A, ACOT11, AL023806.1, ZNF793, KYNU, DPY19L2P2, ATXN3, GTF2IRD2, C12orf76, FGF13, RPAP2, C2CD3, CHST12, TCAF2, ZNF519, HELB, CDKL5, ALG11, ZC3H11D, ZNF333,
ERVW-1, ORC4, ATP9B, TMEM45A, STK33, CFLAR, MYORG, CCDC122, RPS6KA5, SLC27A5, NOPCHAP1, SMAD2, PCDHA4, ZNF506, KIR3DX1, WDPCP, RILPL2, TTC7B, FSIP2, C4BPB, LRCH3, GADL1, CYB5R5, NIBAN3, PEAK1,
ZNF562, CYB5R4, SLC14A2, TEX9, MIPOL1, OLA1P3, PARP15, MBD5, MTRFR, REV3L, RP11-308D16.2, FAM221A, AKR1B15, KPNA5, ASB3, FAM228B, TMEM212, SSBP2, ABCA9, KIAA1328, ZSCAN30, KCNE4, ARL10, CLN5, TOGARAM2,
HLA-DQA1, GSG1, TCTN1, RP11-307A17.2, SULT1B1, FRK, ZNF483, CRYBB2P1, C4orf36, ZNF670-ZNF695, ASTN2, ZNF471, INTU, ZFP14, ZNF493, OPHN1, RP11-124L9.2, B4GALNT2, LINC02898, MTO1, AC073333.1, SLFN12L, SFT2D2, RP11-455G16.1, RP11-153M7.3,
BLOC1S6, MCF2L2, CCDC30, ANKLE1, ZNF814, REL, ODF2L, FAM227A, CAPS2, GABPB2, C15orf40, KCNJ5, PLEKHA5, MAGI2, TPH2, ZNF26, KLHL6, ZNF470, INO80C, NEDD4, ADAMTSL3, UNC80, METTL21A, MORC4, BCAS3,
APOL4, HOOK3, KLF8, POLR2J3, AL136097.1, RABGAP1L, ATP10B, CNKSR3, ZNF431, ZNF37BP, MED9, CSPG4P12, CATSPER2, HYKK, CACNA1A, PDE6A, ZNF347, ZNF891, TBC1D8B, SCART1, ALPK1, IRGQ, RP5-1000K24.2, WHAMMP3, HINFP,
ARID1B, ZNF382, HERC2P8, AC008072.1, MYLK3, CFAP54, TSSC2, ITK, EFHC1, ZBTB25, KIAA2012, EYS, LRRC57, CDH8, HERC2P5, HTN1, SHPRH, AC009060.1, AGO3, CATSPERG, ABCA6, TMEM182, ADCY2, SPEF2, CA5A,
TAF8, NPIPB4, TSPAN10, TBCK, GYG2P1, SHC4, SHISA9, ABCC9, SMG1P7, SLC9A4, C8orf34, PPP2R2B, PEX26, CEP112, KLHL33, STARD9, SSTR2, ZNF383, C5AR2, ZNF665, FBXL20, PIGL, GLIPR1L2, ZNF8, ENOSF1,
PCSK7, CEP43, NBPF9, DDHD1, MDM4, ZNF667, ZNF850, SPN, VPS53, RP11-9J18.1, UBAP1L, EFCAB6, AP4S1, ICA1L, HERC2P9, L3MBTL1, GALR1, POU5F2, ZNF440, PPIP5K2, DRC8, ACSF3, ZNF875, ACBD7, RBM28,
HLA-L, GK5, SPDYE16, MPV17L, CACNB4, SLC60A2, RASEF, ZNF280D, MACROD2, ADAM32, RBMS3, HTRA4, DCDC1, CA5B, HTN3, USP49, MGAT4C, ZNF713, LTO1, SFI1, POLR2J2, UGGT2, CYSLTR1, ARL17B, DMD,
SHROOM4, NPHP3, ZNF233, ASPA, ZNF549, ACSM2A, PGM5P2, SZT2, SLC22A20P, SPATA6L, KCNV1, CACNG8, AP000347.2, KCNJ6, ZNF621, TNRC6B, GOLGA8R, ZNF554, ZNF200, TMEM192, AC109486.1, CARINH, KALRN, ZNF439, ANKRD44,
SPATA31G1, GOLGA8N, PBX1, COL28A1, TRIM56, TVP23C, SLC27A1, XKR9, BAZ2B, ABRAXAS1, GNRHR2, ZDHHC15, OGG1, CTC-281F24.3, PPP5D1P, HYPK, WHAMMP2, N4BP2L2, ZNF587, ZNF611, CECR7, GOLGA2P5, FCAR, ANKRD36, GSDMB
